Organism: Drosophila melanogaster
Source: Alliance of Genome Resources disease annotations
Evidence codes: IEA electronic annotation

Associated genes (1):
- sens-2 (senseless-2): implicated via orthology, IEA based on GFI1B (Hsa)

Disease: platelet-type bleeding disorder 17
A blood platelet disease characterized by autosomal dominant inheritance of increased bleeding tendency, gray platelets, thrombocytopenia, thrombasthenia, abnormal megakaryocytes, decreased or absent alpha-granules in platelets, and myelofibrosis that has material basis in heterozygous mutation in the GFI1B gene on chromosome 9q34.
Identifier: DOID:0111049
Synonyms: BDPLT17; GFI1B-RELATED CONDITION; hereditary thrombasthenia-thrombocytopenia
Parent terms: is a autosomal dominant disease; is a thrombocytopenia; is a blood platelet disease; is a Inherited Blood Coagulation Disease
